EZH2 fibroblast of dermis hg19
Homo sapiens, Enrichr library ENCODE TF ChIP-seq 2015

Set type: target genes near binding peaks of a transcription factor in ChIP experiments
Resource: http://genome.ucsc.edu/ENCODE/downloads.html

Genes (2000):
ABCB9, ABCC3, ABCC8, ABCD2, ABCF2, ABHD12B, ABHD5, ABO, ABTB3, ACADL, ACCSL, ACOXL, ACP5, ACSS3, ACTN3, ACTN4, ACTR3, ACTR3C, ACVRL1, ADAM11, ADAM22, ADAM30, ADAM5, ADAMTS20, ADAR,
ADCY2, ADCYAP1R1, ADGRB1, ADGRF3, ADGRG6, ADGRG7, ADGRL1, ADM2, ADORA2A-AS1, ADORA2B, ADPRH, AFG2B, AGAP2-AS1, AGBL3, AGTR1, AHCY, AHSP, AIM2, AIPL1, AIRE, AK4, AK8, AK9, AKAIN1, AKR1B1,
AKR1E2, ALDH1A3, ALDH1L1, ALDH2, ALDH4A1, ALDH9A1, ALG13, ALG14, ALKAL1, ALKBH3, ALOX12, ALOX15, ALOX5, ALOX5AP, ALS2CL, ALX1, AMOT, ANGPT2, ANK1, ANKDD1A, ANKK1, ANKMY2, ANKRD18B, ANKRD18DP, ANKRD35,
ANKRD40CL, ANKRD45, ANKRD46, ANKS4B, ANKS6, ANO3, ANO5, ANP32E, ANXA2P2, ANXA3, AP1B1, AP1G2, AP1M2, AP3M2, AP4B1, AP4E1, APBB1, APCDD1L, APEX1, APP, AQP3, AQP7, AQP9, AQR, ARG2,
ARHGAP25, ARHGAP26, ARHGDIG, ARHGEF1, ARHGEF3, ARHGEF37, ARID4A, ARIH2, ARL4A, ARMC1, ARMC3, ARMC8, ARMCX4, ARMH4, ARNT2, ARRDC4, ART5, ASB1, ASB4, ASB5, ASCL3, ASF1B, ASPNAT, ASTN1, ASXL3,
ATMIN, ATOH7, ATOSA, ATP2C2, ATP5F1C, ATP6V0E2, ATP6V1E1, ATP7B, ATPAF1, ATR, ATRNL1, ATXN7L2, AUTS2, B3GNT7, B4GALNT4, BABAM1, BATF3, BAZ2A, BBS9, BBX, BCL11B, BCL2L2, BCL2L2-PABPN1, BCL6B, BDKRB1,
BDNF, BDNF-AS, BGLAP, BHLHA9, BICDL1, BIK, BLID, BLOC1S3, BLOC1S6, BLZF1, BMP3, BMP6, BMP8B, BMS1, BPNT2, BRINP2, BRWD1, BTBD1, BTBD8, C10orf67, C10orf88, C12orf56, C14orf93, C16orf46, C16orf89,
C19orf38, C1D, C1orf87, C1QL1, C1QTNF12, C1R, C1S, C22orf39, C2orf72, C3orf70, C3orf80, C4BPB, C4orf36, C5AR1, C5orf52, C6orf120, C6orf62, C9orf152, C9orf50, C9orf72, C9orf85, CA3, CA7, CA8, CA9,
CAAP1, CACFD1, CACNA2D3, CACNB4, CADM4, CADPS, CAGE1, CALB1, CALCOCO2, CAMKMT, CAMKV, CAMTA1, CAND2, CANX, CAPSL, CARMIL3, CARNS1, CARS2, CAT, CAVIN4, CBLL1, CBLN3, CBR3, CC2D2A, CC2D2B,
CCDC110, CCDC13, CCDC137, CCDC14, CCDC15, CCDC157, CCDC160, CCDC166, CCDC169, CCDC178, CCDC180, CCDC3, CCDC39, CCDC63, CCDC68, CCDC77, CCDC88A, CCDC88C, CCN4, CCNI2, CCNP, CCR9, CCT4, CD1D, CD300A,
CD302, CD34, CD40, CD58, CD8A, CD9, CDC27, CDC42EP3, CDC42EP5, CDC45, CDCA7L, CDH13, CDH23, CDHR2, CDHR4, CDIN1, CDIP1, CDK5RAP3, CDKL3, CDKL5, CDKN2B-AS1, CEBPA, CECR7, CELA2B, CELF5,
CEP112, CEP152, CEP290, CEP350, CEP85, CERKL, CES4A, CETN2, CFAP100, CFAP144, CFAP161, CFAP410, CFAP46, CFAP68, CFAP69, CFAP74, CFAP90, CFAP95, CFTR, CGAS, CHAC1, CHAD, CHCHD6, CHD7, CHGB,
CHL1, CHMP2B, CHMP4C, CHRD, CHRDL1, CHRNA3, CHRNA7, CHRNG, CHST11, CHST6, CIB2, CIITA, CIMAP3, CIMIP4, CIMIP5, CIZ1, CKS1B, CLCF1, CLDN1, CLDN6, CLEC14A, CLECL1, CLMB, CLN5, CLN6,
CLSTN3, CLUHP3, CLVS2, CMKLR1, CMKLR2, CMTM5, CMTM8, CNFN, CNGA4, CNIH1, CNIH3, CNOT1, CNOT3, COA6, COBL, COL15A1, COL21A1, COL4A1, COPA, COPS2, COPS5, COPS7B, CORO7, CORO7-PAM16, COX16,
COX6B1, COX6C, COX7A2L, CPA1, CPAMD8, CPAP, CPNE8, CPSF1, CPVL, CR1L, CRACDL, CRADD, CRB3, CRIP1, CRYBG2, CRYZ, CSF3R, CSMD3, CST6, CSTA, CTDSPL2, CTSO, CTXN2, CUTC, CWF19L1,
CXCL1, CXCL13, CXCL16, CXCR2, CXCR4, CYB5B, CYCS, CYFIP2, CYLD, CYP2W1, CYP3A5, CYP46A1, CYTH2, DAAM2, DAB2, DACT2, DAGLA, DANCR, DAPL1, DAW1, DBX1, DCAF11, DCC, DCLRE1B, DCTPP1,
DDO, DDX39B, DDX54, DEGS2, DELE1, DEPDC1, DERL3, DET1, DEUP1, DGCR11, DGKZ, DHDH, DHRS4L2, DHRS7, DHX29, DHX34, DIAPH3, DIRAS1, DISC1, DISP3, DKFZp451B082, DLAT, DLEC1, DLK2, DLL3,
DLST, DLX4, DMRT1, DMRT2, DMRTA1, DMTN, DNA2, DNAAF10, DNAAF11, DNAH10, DNAH11, DNAH12, DNAH7, DNAH8, DNAJB11, DNAJB2, DNAJC4, DNM2, DOC2A, DOCK2, DOCK3, DOK7, DOLPP1, DPEP3, DPY19L2P4,
DPY19L4, DPYSL4, DRD2, DRG2, DSCR10, DUOX2, DUS3L, DUSP19, DUSP2, DUSP26, DYNC2I2, DYNLT3, DZANK1, E2F2, E2F4, EBI3, ECEL1, ECH1, ECRG4, EED, EEF1AKMT3, EFNA1, EFNA4, EFNB2, EFS,
EFTUD2, EGFL6, EIF2AK3, EIF2AK4, EIF3G, EIF3L, EIF4A2, ELF1, ELMOD2, ELOVL4, ELP4, EMBP1, EMC10, EMC4, EML6, EMX2, ENHO, ENOX2, ENPEP, ENPP4, ENTPD3, ENTREP2, EOMES, EPB41L4A, EPB41L4A-DT,
EPCIP, EPCIP-AS1, EPDR1, EPHA4, EPHA6, EPHA8, EPHB1, EPHB3, EPO, EREG, ERH, ERICH6B, ERMP1, ERO1B, ESRP2, ESYT3, EXD2, EXOC6B, EXOC7, EXOSC3, F5, FAHD1, FAIM2, FAM120A2P, FAM131B,
FAM133B, FAM13A, FAM162B, FAM167A, FAM169A, FAM169BP, FAM174B, FAM180A, FAM180B, FAM201A, FAM20A, FAM215A, FAM241B, FAM32A, FAM47E-STBD1, FAM89A, FAR1, FARS2, FASTKD4, FAXC, FBXL16, FBXO15, FBXO27, FBXO39, FBXO6,
FCHO1, FDFT1, FEZF2, FGD6, FGF1, FGF10, FGF11, FGF7, FHOD3, FIG4, FILIP1, FIP1L1, FITM2, FKBP11, FKTN, FLJ40852, FLJ44511, FLT4, FMOD, FOXN3, FOXR1, FOXS1, FREM3, FRG1, FRMD5,
FRMPD1, FRMPD4, FRY, FSTL3, FTSJ3, FUNDC2, FUT2BP, FXN, FXR1, FZD10-AS1, FZD6, GABPB1-IT1, GABRA5, GABRB3, GABRQ, GADD45B, GADL1, GAL, GAL3ST3, GALC, GALK2, GALNT17, GALNT6, GALNT9, GAS2L3,
GAS5, GATC, GBA1, GBGT1, GBP6, GCM2, GCOM1, GDAP1L1, GDPD5, GEMIN7, GFPT2, GFRA3, GHDC, GINS3, GIPC2, GJA3, GJC3, GLIPR1L2, GLIPR2, GLMN, GLS2, GLT8D2, GLYATL1, GLYR1, GMFB,
GNG12, GNGT2, GOLGA5, GOLGA7, GOLGA8B, GOLT1A, GON7, GOT1, GPATCH3, GPATCH8, GPC5, GPER1, GPI, GPR107, GPR139, GPR15, GPR161, GPR26, GPR50, GPR6, GPR63, GPRASP2, GPRC5A, GPRC5C, GPX3,
GRAMD1C, GRB14, GRHPR, GRIA4, GRID1, GRIK1, GRIK3, GRIN2A, GRIN2D, GRM6, GRP, GRXCR1, GSPT1, GTF2A2, GTF3C5, GTSE1-DT, GUCY1A1, GZF1, H2AC2P, H2AC7, H2AC8, H2AJ, H2BC7, H2BC8, H3-3B,
H3C4, H4C1, H4C4, H4C5, HACD3, HAGH, HAMP, HAND2, HAND2-AS1, HCK, HCRTR1, HDAC10, HDAC3, HDHD5-AS1, HEMK1, HEMK2, HES1, HEY1, HIF3A, HINT2, HIPK1, HIRA, HLA-L, HLCS, HMG20A,
HMHB1, HNRNPC, HNRNPF, HNRNPUL2, HNRNPUL2-BSCL2, HOMEZ, HORMAD2, HOTTIP, HOXA13, HOXB7, HOXB9, HPS1, HRH2, HS1BP3, HS3ST2, HS6ST1, HSD11B1L, HSD17B12, HSP90AB1, HSP90B1, HSPA4, HSPA4L, HSPA5, HSPB6, HTATIP2,
HTR1D, HYDIN, HYKK, ICAM1, IDH3B, IFNLR1, IFT38, IFT43, IFT52, IFT74, IFTAP, IGF1, IGFBP1, IGFBPL1, IGLL5, IKZF1, IL12RB2, IL15RA, IL17D, IL17RA, IL1R2, IL1RAPL1, IL25, IL27RA, ILDR1,
ILDR2, IMMP1L, IMPACT, INA, ING4, INO80B, INO80B-WBP1, INO80C, INPP5J, INTS14, IPO4, IQCN, IRF8, IRS2, IRX1, ISG20, ITGA8, ITGB2, ITGB4, ITIH5, ITIH6, ITM2C, ITPRIPL1, IYD, JAG2,
JAK3, JAM2, JPH2, JUP, KANSL3, KARS1, KAZALD1, KAZN, KBTBD11, KBTBD13, KCNA10, KCNA5, KCNA6, KCNA7, KCNB2, KCNC1, KCNE3, KCNG4, KCNIP1, KCNIP3, KCNJ10, KCNJ18, KCNJ2, KCNJ2-AS1, KCNK13,
KCNMB4, KCNN1, KCNQ1DN, KCNQ2, KCNQ5, KCNS2, KCNT2, KCTD14, KCTD15, KCTD19, KDF1, KDM4A, KDM5A, KIAA1549, KIF18A, KIF19, KIF1A, KIF21B, KIF26B, KIN, KISS1, KLC3, KLF6, KLHL33, KLHL5,
KLK1, KNCN, KNDC1, KPNB1, KPTN, KRT18P55, KRT19, KRT222, KRT26, KRT7, KRT72, KRT77, KRT83, KRT84, KRTAP12-1, L3MBTL1, LACC1, LACTB, LACTB2, LAD1, LAMA3, LAMB1, LAMTOR1, LAMTOR2, LANCL3,
LBR, LBX1, LDAH, LDLR, LENG9, LGMN, LGR6, LIMD2, LINC00339, LINC00426, LINC00473, LINC00511, LINC00574, LINC00612, LINC02249, LINC02716, LINC02897, LITAF, LKAAEAR1, LNPK, LNX2, LOC100128338, LOC100128640, LOC100128946, LOC100129250,
LOC100129794, LOC100130093, LOC100130148, LOC100130581, LOC100131208, LOC100131366, LOC100131691, LOC100132111, LOC100133991, LOC100190938, LOC100286979, LOC100287482, LOC100288122, LOC100288974, LOC100289178, LOC100289509, LOC100289511, LOC100292680, LOC100499227, LOC100499466, LOC100499467, LOC100505483, LOC100505666, LOC100505681, LOC100506388,
LOC100506428, LOC100506649, LOC100506779, LOC100506895, LOC100507064, LOC100507341, LOC100507351, LOC100507373, LOC100507389, LOC100507410, LOC100507495, LOC149086, LOC150185, LOC151174, LOC152742, LOC157381, LOC200726, LOC253573, LOC255130, LOC283089, LOC283683, LOC284080, LOC284798, LOC285375, LOC285456,
LOC286189, LOC339593, LOC375196, LOC387723, LOC389458, LOC389493, LOC389765, LOC392232, LOC400456, LOC440700, LOC441461, LOC442421, LOC442497, LOC494558, LOC643037, LOC643387, LOC643669, LOC646471, LOC648809, LOC649133, LOC728012, LOC728066, LOC728558, LOC728613, LOC728739,
LOC729156, LOC729950, LOC732275, LOC91149, LPGAT1, LRFN5, LRIG1, LRPPRC, LRRC10B, LRRC2, LRRC25, LRRC3B, LRRC47, LRRC56, LRRC8B, LRRN1, LRRTM3, LVRN, LY75, LY75-CD302, LYN, LYPD5, LYRM9, LZTFL1, LZTR1,
LZTS3, M1, MAD2L1, MAGED2, MAGI1, MAL, MALSU1, MAN2A1, MANSC1, MAP3K14, MAP4K1, MAPK4, MAPRE2, MAPRE3, MARCHF10, MARK1, MARK2P9, MATN2, MAX, MBIP, MBNL3, MCF2L, MCF2L2, MCL1, MCOLN1,
MDFI, MDGA1, MDK, MED12L, MED14, MED15, MED4, MEDAG, MEF2B, MEIOB, MEIOC, MEPCE, MESP2, MEST, METTL13, METTL15, METTL21A, METTL26, METTL2B, METTL3, MFAP3L, MFSD1, MFSD2A, MFSD2B, MGC16275,
MGC45800, MICOS13, MIF, MILR1, MINAR1, MIPEP, MIR1193, MIR1208, MIR1250, MIR181A2HG, MIR184, MIR185, MIR1911, MIR1915HG, MIR203A, MIR203B, MIR2110, MIR215, MIR2276, MIR23C, MIR3148, MIR3150A, MIR3150B, MIR3197, MIR34B,
MIR34C, MIR3616, MIR3652, MIR3665, MIR3936HG, MIR3942, MIR4279, MIR4311, MIR4323, MIR4488, MIR4515, MIR4518, MIR4534, MIR4634, MIR4638, MIR4657, MIR4710, MIR4759, MIR518B, MIS18BP1, MIXL1, MLLT10P1, MLPH, MMADHC, MMP25,
MMP9, MN1, MNAT1, MOB3C, MOGAT1, MOGAT3, MORC3, MORN5, MOSPD3, MOV10L1, MPLKIP, MPP1, MPP2, MPZL2, MPZL3, MRGPRX2, MRPL1, MRPL15, MRPL16, MRPL17, MRPL3, MRPL32, MRPL4, MRPL48, MRPL9,
MRPS30, MRPS5, MSC, MSMO1, MST1P2, MT1IP, MT1JP, MT3, MTARC2, MTERF1, MTFP1, MTHFD2, MTMR4, MTMR9, MTNR1A, MTR, MTREX, MTX3, MUC20, MUC4, MUL1, MXD1, MXI1, MYADM, MYBL2,
MYCBP, MYCNOS, MYH10, MYH15, MYOCD, MYOM1, MYOM2, MYOM3, MYPN, MYRIP, MYZAP, NACA, NACAD, NAE1, NANP, NAP1L3, NAP1L6P, NBAS, NCAM2, NCAN, NCMAP, NDFIP2, NDP, NDRG1, NDST4,
NDUFA8, NDUFA9, NDUFB8, NDUFB9, NDUFS6, NDUFV1, NEBL, NECAB1, NEFM, NEK1, NEK3, NEK9, NES, NEU3, NFATC1, NFATC2, NFATC4, NFIA, NFKB2, NFYA, NFYB, NHSL2, NIBAN3, NICOL1, NID1,
NIM1K, NINJ2, NIPAL1, NIPAL4, NKAIN1, NKAIN2, NKAIN4, NKAP, NKIRAS1, NKPD1, NKX2-8, NKX3-1, NLGN4X, NLRX1, NMBR, NME7, NMUR1, NOL4, NOL7, NOSIP, NOTO, NPHP4, NPHS1, NPL, NPNT,
NPPB, NPPC, NPR3, NPTX2, NPTXR, NPY2R, NRG2, NRG4, NRP1, NRP2, NRROS, NSDHL, NT5C2, NT5DC1, NTF3, NTM, NTN3, NTSR1, NUBPL, NUDCD3, NUDT2, NUTM1, NXPH1, NYX, OAS3,
OAZ3, ODAD3, OFD1, OGT, OLA1, OLFML1, OLFML2A, OPA3, OR1K1, OR2K2, OR51V1, OR6V1, OSBPL10, OSBPL6, OSGEP, OSR2, OTOP1, OTOP3, OTOS, OVCH2, OXCT2, OXGR1, OXR1, P2RX2, P3H4,
P4HA2, P4HA3, P4HB, PAIP2B, PAK5, PALD1, PAPLN, PAPOLA, PAPOLB, PAQR5, PARD6B, PARL, PARP14, PARP15, PARP4, PARP6, PARP9, PARS2, PARVA, PAWR, PAX6-AS1, PAXBP1, PCDH1, PCDH17, PCDH8,
PCDHGA1, PCDHGA6, PCLO, PCNP, PCOLCE2, PCP4, PCSK1, PCSK6, PDE2A, PDE8B, PDGFRL, PDHX, PDLIM3, PDZK1IP1, PEF1, PERP, PET117, PEX12, PEX5L, PEX7, PFDN4, PFDN5, PGAP3, PGAP4, PGBD1,
PGBD2, PGCKA1, PGF, PGGT1B, PGM2, PGM5, PGP, PHACTR3, PHOX2B, PHYHD1, PI4K2A, PICK1, PIGC, PIGH, PIGS, PIK3AP1, PITPNM3, PKD1L3, PKD2L1, PKDCC, PKDREJ, PKHD1L1, PKIA, PKP2, PLA2R1,
PLAAT1, PLAC8, PLAC9, PLBD1, PLCB1, PLCE1, PLCXD1, PLCXD3, PLEC, PLEK2, PLEKHB1, PLEKHG7, PLIN4, PLIN5, PLPP6, PLPPR3, PLS1, PLXNC1, PMPCB, PNISR, PNMA3, PNMA8A, PNOC, PNPLA4, PNPO,
POC1A, PODXL, POLE, POLE2, POLR1F, POLR2I, POLR2K, POLR3F, POM121L2, PON1, PON2, POP4, POPDC1-AS1, POU2AF3, PPAN, PPAN-P2RY11, PPM1F, PPP1R1A, PPP1R21, PPP1R3B, PPP1R3C, PPP1R3F, PPP1R42, PPP1R9A, PPP2R5E,
PPP6R2, PPT1, PRCP, PRDX2, PREB, PREPL, PREX2, PRICKLE2, PRKAG2, PRKAR1A, PRKCZ, PRLHR, PRM2, PROK1, PROP1, PRPF18, PRR11, PRR25, PRR29, PRRG3, PRRT2, PRRX2, PRXL2A, PSAT1, PSKH2,
PSMA2, PSMD11, PSMD7, PSMG1, PSPC1, PSRC1, PTCH1, PTGDR2, PTGER3, PTGER4, PTGIS, PTH2R, PTPN5, PTPRT, PTPRZ1, PTX3, PVALEF, PWP1, PXMP2, PXMP4, PXYLP1, PYCARD, QRFPR, RAB19, RAB30,
RAB39A, RAB3C, RAB3IP, RAB6C, RAB6D, RAB9B, RAD21L1, RAD23B, RAD51AP2, RAD9B, RADX, RAET1K, RAMP2, RANBP1, RAP1GAP, RAP2A, RAPGEF4, RASGRF2, RASGRP1, RASL10B, RASSF6, RAVER1, RBBP5, RBBP6, RBM12B-AS1,
RBM14, RBM14-RBM4, RBM19, RBM28, RBM42, RBM44, RBM47, RBP1, RBP5, RCAN2, RCOR2, RCSD1, RDH13, RELN, REM2, RETREG1, REXO4, RFC4, RFLNA, RFX6, RGS11, RGS22, RGS7BP, RHBDF2, RHBDL2,
RHBDL3, RHOD, RIBC2, RIC3, RIF1, RIMKLA, RIMS1, RIMS4, RIOK1, RIPK3, RIPK4, RLIG1, RMP64, RNF121, RNF139, RNF144B, RNF145, RNF150, RNF180, RNF207, RNF212, RNF43, RNPS1, ROBO2, ROCK1P1,
ROPN1L, RPAP2, RPF1, RPIA, RPL10A, RPL17, RPL17-C18orf32, RPL22L1, RPL24, RPL29, RPL31, RPL34, RPL35, RPL36, RPL37A, RPL38, RPLP0, RPP25, RPS15, RPS15A, RPS2, RPS26, RPS3, RPS3A, RPS4X,
RPS7, RPS8, RPTOR, RRAGA, RRM1, RRP15, RSPH14, RSPH3, RSPO4, RTN4RL1, RWDD3, RXRG, S1PR5, SACK1B, SACK1C, SACK1F, SAMD5, SAP30, SAPCD2, SCARA3, SCARNA16, SCN2B, SCN3B, SCNN1B, SCO2,
SCPEP1, SDAD1, SDC1, SDC2, SDCBP, SDHAP3, SDK2, SDR16C5, SDR42E1, SEC14L4, SEC14L5, SEC31B, SECISBP2, SEL1L, SEL1L3, SELENOK, SEMA3B, SEMA3F, SEMA4B, SENP6, SERPINB8, SEZ6L2, SF3A1, SF3A3, SFRP5,
SFTA3, SGK1, SGPP2, SH2B2, SH2D3A, SH3BGRL2, SH3RF2, SH3TC1, SH3YL1, SHARPIN, SHC1, SHF, SHISA7, SHISAL2A, SHISAL2B, SHQ1, SHTN1, SIKE1, SKA2, SLA2, SLC10A6, SLC10A7, SLC12A4, SLC12A5, SLC12A8,
SLC13A1, SLC13A5, SLC16A12, SLC16A6, SLC16A8, SLC17A8, SLC19A3, SLC1A2, SLC1A3, SLC22A5, SLC25A30, SLC25A32, SLC27A2, SLC29A2, SLC2A11, SLC2A14, SLC30A10, SLC30A4, SLC35C1, SLC37A2, SLC38A3, SLC39A9, SLC46A3, SLC52A1, SLC5A5,
SLC6A15, SLC7A3, SLC9B2, SLCO4A1, SLIT1, SLITRK2, SMG8, SMIM12, SMIM20, SMIM24, SMIM43, SMPD3, SMPDL3A, SMTN, SNAPC2, SNCAIP, SND1, SNORD17, SNORD54, SNORD55, SNORD61, SNORD74, SNRNP27, SNRPD3, SNRPE,
SNTB1, SNX11, SNX15, SNX16, SNX17, SNX19, SOCS1, SORCS1, SORCS3, SORD, SOWAHA, SOX2, SOX4, SOX8, SP110, SPAG1, SPATA12, SPATA18, SPATA2, SPATA32, SPATA46, SPATA7, SPATS1, SPATS2, SPDYA,
SPEF2, SPIB, SPINT2, SPMIP8, SPRNP1, SPSB4, SPTBN4, SRD5A2, SRMS, SRP19, SRPK1, SRPRB, SRPX, SSBP1, SSC4D, SSR4P1, ST13, ST14, ST3GAL1, ST6GALNAC2, ST8SIA2, STAC, STAM, STARD7, STEAP4,
STK32A, STK32B, STK33, STUB1, STX16, STX16-NPEPL1, STXBP2, SULT1A1, SUPT7L, SUSD3, SYCN, SYNDIG1L, SYNJ2BP, SYNJ2BP-COX16, SYNM, SYP, SYT2, SYT3, TACR1, TAMALIN, TANC1, TATDN1, TBC1D1, TBC1D19, TBC1D22B,
TBCCD1, TBCE, TBX15, TCEA3, TDRP, TEAD1, TECTB, TEF, TEKT1, TEKT2, TEKT3, TERF2IP, TESC, TESK2, TEX15, TEX26, TEX29, TF, TFIP11, TG, THBS4, THEM4, THSD7A, TIAM1, TIMM10,
TIMM29, TLCD4-RWDD3, TLE2, TLL2, TLNRD1, TLR2, TLR4, TM6SF1, TM9SF1, TM9SF2, TMC7, TMC8, TMCO1, TMED10, TMEFF2, TMEM106B, TMEM106C, TMEM114, TMEM128, TMEM138, TMEM144, TMEM147, TMEM151A, TMEM154, TMEM174,
TMEM176B, TMEM179, TMEM192, TMEM204, TMEM209, TMEM217, TMEM229B, TMEM253, TMEM33, TMEM35B, TMEM38A, TMEM41A, TMEM45B, TMEM51, TMEM52, TMEM54, TMEM61, TMEM70, TMEM9, TMIE, TMLHE, TMPRSS2, TMSB4X, TMTC3, TNFRSF12A,
TNFRSF18, TNFRSF25, TNFRSF9, TNK1, TNS3, TOB2, TOMM5, TOP1P2, TOR2A, TOX3, TPM3, TPMT, TPPP, TPSG1, TRABD2A, TRAPPC2, TRAPPC5, TRHDE, TRIAP1, TRIM2, TRIM36, TRIM54, TRIM6-TRIM34, TRIM62, TRIM63,
TRIM9, TRMT11, TRMT2A, TRPC4, TRPM3, TRPM6, TSC1, TSEN34, TSFM, TSHR, TSLIG3B, TSNAX, TSNAX-DISC1, TSPAN11, TSPAN12, TSPAN15, TSPAN16, TSPAN33, TSPAN9, TSPYL2, TSPYL5, TTC14, TTC41P, TTF1, TTYH2,
TUBA4A, TUBB4A, TUBB4B, TUSC7, TUT1, TUT7, TXK, TYK2, TYMSOS, TYSND1, UBA1, UBAC2, UBALD2, UBE2I, UBE2J1, UBE2Q2, UBE2Q2P1, UBE2V2, UBR7, UBXN1, UBXN2B, UCHL3, UGDH, UGP2, ULBP2,
UMODL1-AS1, UNC93B1, UNQ6494, UPF2, UPF3B, UPK1B, UPK2, UQCC1, UQCR10, USF1, USH1C, USP1, USP2, USP43, USP51, UTP11, UTP3, UTS2B, VCAN, VIM, VIPR2, VKORC1, VMO1, VPREB1, VPS25,
VPS36, VPS37D, VPS39, VPS51, VSIG10L, VSTM5, VWC2, WBP1, WDFY2, WDR11, WDR27, WDR36, WDR38, WDR83OS, WDR86, WDR89, WDR91, WFDC5, WFIKKN2, WLS, WNT9B, WSCD1, WSCD2, WWTR1, XK,
XKR4, XKR5, XKRX, XPNPEP3, XPR1, YBX3P1, YIPF2, YTHDC1, YTHDF2, ZBTB16, ZBTB17, ZC3H6, ZCCHC18, ZCWPW1, ZDBF2, ZFP14, ZFP36L1, ZFYVE28, ZHX2, ZMYND12, ZMYND15, ZNF154, ZNF16, ZNF174, ZNF219,
ZNF221, ZNF23, ZNF230, ZNF254, ZNF287, ZNF334, ZNF335, ZNF347, ZNF354B, ZNF382, ZNF394, ZNF398, ZNF425, ZNF442, ZNF45, ZNF488, ZNF490, ZNF501, ZNF518A, ZNF556, ZNF559, ZNF559-ZNF177, ZNF569, ZNF572, ZNF608,
ZNF613, ZNF621, ZNF652, ZNF678, ZNF684, ZNF69, ZNF704, ZNF711, ZNF77, ZNF777, ZNF791, ZNF8, ZNF800, ZNF804B, ZNF808, ZNF815P, ZNF843, ZNF846, ZSCAN10, ZSCAN12, ZSCAN22, ZSCAN23, ZSCAN32, ZSWIM2, ZW10
